GO term: positive regulation of nucleotide-binding oligomerization domain containing 2 signaling pathway
Species: Gallus gallus
Database: Gene Ontology annotations
Description: Any process that activates or increases the frequency, rate, or extent of the nucleotide-binding oligomerization domain containing 2 (NOD2) pathway.
Identifier: GO:0070434
Synonyms: positive regulation of NOD2 signaling pathway; positive regulation of nucleotide-binding oligomerization domain containing 2 signalling pathway
Parent terms: is a positive regulation of nucleotide-binding domain, leucine rich repeat containing receptor signaling pathway; is a regulation of nucleotide-binding oligomerization domain containing 2 signaling pathway
Regulates: positively regulates nucleotide-binding oligomerization domain containing 2 signaling pathway
Aspect: biological process
Evidence codes: IEA electronic annotation

Genes annotated directly (1):
- SLC15A4 (solute carrier family 15 member 4): involved in, IEA
